# regulation of centrosome duplication

Organism: Rattus norvegicus
Source: Gene Ontology annotations
Aspect: biological process
Evidence codes: IBA biological aspect of ancestor; IEA electronic annotation; ISO sequence orthology; ISS sequence or structural similarity

Any process that modulates the frequency, rate or extent of centrosome duplication. Centrosome duplication is the replication of a centrosome, a structure comprised of a pair of centrioles and peri-centriolar material from which a microtubule spindle apparatus is organized.

Genes annotated directly (8):
- AABR07025089.1: involved in, IBA
- AABR07055527.1: involved in, IBA
- Cep120 (centrosomal protein 120): involved in, IEA
- Chordc1 (cysteine and histidine rich domain containing 1): involved in, ISS; ISO
- Fbxw5 (F-box and WD repeat domain containing 5): involved in, ISS; IEA; ISO
- Npm1 (nucleophosmin 1): acts upstream of or within, ISO | involved in, IBA
- Sirt1 (sirtuin 1): involved in, ISS; ISO
- Xpo1 (exportin 1): acts upstream of or within, ISO

Genes annotated directly: involved in, ISO (9):
- Chmp1b (charged multivesicular body protein 1B)
- Chmp2a (charged multivesicular body protein 2A)
- Chmp2b (charged multivesicular body protein 2B)
- Chmp4b (charged multivesicular body protein 4B)
- Chmp4c (charged multivesicular body protein 4C)
- Gen1 (GEN1 structure-specific endonuclease)
- Pdcd6ip (programmed cell death 6 interacting protein)
- Ube2m (ubiquitin-conjugating enzyme E2M)
- Vps4b (vacuolar protein sorting 4 homolog B)

Genes annotated directly: involved in, IEA; ISO (7):
Cep131, Chmp1a, Chmp3, Chmp5, Nat10, Pkhd1, Xrcc3

Further genes annotated to more specific terms (26):
Azin1, Ccdc15, Ccnf, Cdk5rap2, Cenatac, Cep295, Cep76, Cpap, Kat2a, Kat2b, Kifc1, Nubp1, Nup62, Plk2, Plk4, Poc1a, Poc1b, Ppp1r35, Rbm14, Rock2, Sass6, Saxo6, Spice1, Stil, Tmem67,
Trim37

Identifier: GO:0010824
Parent terms: is a regulation of centrosome cycle
Regulates: regulates centrosome duplication
Child terms with annotated genes: positive regulation of centrosome duplication (6); negative regulation of centrosome duplication (12); regulation of centriole replication (21)
